SigD – Motility iModulon
Bacillus subtilis 168, iModulonDB, dataset nicolas

Regulator: SigD
Function: Production of flagella components and export machinery, chemotaxis receptors, use of extracellular energy (polyglutamic acid), regulation of swarming, sporulation inhibitors, cell wall turnover
Category: Lifestyles
Overlap with the known regulon: precision 91%, recall 57%
Method: independent component analysis of an RNA expression compendium
Expression variance explained: 2.39%

Member genes:
- fliH (BSU_16230): flagellar assembly protein [Cell motility]
- ybdO (BSU_02050): unknown [Function unknown]
- S144 (new_490527_490638_c): independent transcript
- yfmT (BSU_07350): vanillin dehydrogenase
- yfmS (BSU_07360): soluble chemotaxis receptor [Cell motility]
- lytF (BSU_09370): gamma-D-glutamate-meso-diaminopimelate muropeptidase (major autolysin) [Cell wall/membrane/envelope biogenesis]
- hemAT (BSU_10380): haem-based aerotactic transducer [Cell motility]
- cwlQ (BSU_11570): bifunctional enzyme with muramidase and [Cell wall/membrane/envelope biogenesis]
- S418 (new_1235709_1235911_c): intergenic region
- yjcP (BSU_11940): unknown [Function unknown]
- yjcQ (BSU_11950): unknown
- yjfB (BSU_12120): unknown [Function unknown]
- dgcW (BSU_13420): diguanylate cyclase and potential phosphodiesterase [Signal transduction]
- S479 (new_1409579_1409781_c): 5'UTR of ykoW
- motB (BSU_13680): flagellar stator subunit [Cell motility]
- motA (BSU_13690): flagellar stator subunit [Cell motility]
- mcpC (BSU_13950): methyl-accepting chemotaxis protein
- cheV (BSU_14010): CheA modulator [Signal transduction]
- sivC (BSU_15960): inhibitor of entry into sporulation
- rnhB (BSU_16060): RNase HII [Replication, recombination and repair]
- ylqG (BSU_16070): unknown [Function unknown]
- S584 (new_1691049_1691202): 5'UTR of flgB
- flgB (BSU_16180): flagellar basal-body rod protein [Cell motility]
- flgC (BSU_16190): flagellar basal-body rod protein [Cell motility]
- fliE (BSU_16200): flagellar hook-basal body protein [Cell motility]
- fliF (BSU_16210): flagellar basal-body M-ring protein [Cell motility]
- fliG (BSU_16220): flagellar C ring protein [Cell motility]
- S585 (new_1695136_1695253): intergenic region
- fliI (BSU_16240): flagellar-specific ATPase [Cell motility]
- fliJ (BSU_16250): flagellar protein required for formation of basal body [Cell motility]
- ylxF (BSU_16260): unknown [Function unknown]
- fliK (BSU_16270): flagellar hook-length control [Cell motility]
- flgD (BSU_16280): flagellar hook cap [Cell motility]
- flgE (BSU_16290): flagellar hook protein [Cell motility]
- swrD (BSU_16299): swarming protein [Cell motility]
- fliL (BSU_16300): flagellar protein required for flagellar formation , membrane protein [Cell motility]
- fliM (BSU_16310): flagellar motor switch protein [Cell motility]
- fliY (BSU_16320): flagellar C ring protein [Cell motility]
- cheY (BSU_16330): two-component response regulator [Signal transduction]
- fliZ (BSU_16340): part of the flagellar type III export apparatus [Cell motility]
- fliP (BSU_16350): part of the flagellar type III export apparatus [Cell motility]
- fliQ (BSU_16360): part of the flagellar type III export apparatus [Cell motility]
- fliR (BSU_16370): part of the flagellar type III export apparatus [Cell motility]
- flhB (BSU_16380): part of the flagellar type III export apparatus [Cell motility]
- flhA (BSU_16390): part of the flagellar type III export apparatus [Cell motility]
- flhF (BSU_16400): signal recognition particle-like GTPase [Cell motility]
- flhG (BSU_16410): GTPase activating protein [Cell cycle control and cell division]
- cheB (BSU_16420): MCP-glutamate methylesterase / two-component response regulator-like [Cell motility]
- cheA (BSU_16430): two-component sensor kinase [Cell motility]
- cheW (BSU_16440): CheA modulator [Cell motility]
- cheC (BSU_16450): [[protein|2F0495C7EAB81BDB1F3181677C555537BD2A972F]]-P phosphatase [Cell motility]
- cheD (BSU_16460): protein deaminase, [[protein|DC9B5446484E42F46EB2B0541192D7D8B4B3AC8F]] activity modulator [Cell motility]
- yoaH (BSU_18610): membrane-bound chemotaxis receptor [Cell motility]
- S694 (new_2031115_2031202_c): 5'UTR of yoaH
- yonS (BSU_21010): unknown
- yomK (BSU_21330): unknown
- yolB (BSU_21530): unknown
- yolA (BSU_21540): unknown
- degR (BSU_21940): positive effector of [[protein|D343D2096664A972026D911E7A17A35C7B1CD1C9]]-phosphate stability
- yqaR (BSU_26210): unknown
- rnaC (new_2773764_2773889): small RNA, controls AbrB expression
- yscB (BSU_28890): unknown
- S1133 (new_3034935_3035530): 5'UTR of rpsD
- tlpB (BSU_31230): methyl-accepting chemotaxis protein
- mcpA (BSU_31240): methyl-accepting chemotaxis protein
- mcpB (BSU_31260): methyl-accepting chemotaxis protein
- S1346 (new_3622139_3622219_c): 5'UTR of swrAA/2
- S1350 (new_3631609_3631729_c): 5'UTR of yvyD
- smiA (BSU_35319): adaptor protein for [[protein|FF15BE26BCC78EC1301C58A51AF0A519D7BE9ADC]]-mediated degradation of [[protein|5D479874B43F521DB52EDC2C27CDE4967F22DE47]] [Function unknown]
- fliT (BSU_35320): chaperone for [[protein|C6012DEA301DF5B2DDD7E673A736BD3E5163F209]] export
- fliS (BSU_35330): chaperone for [[protein|E0BB77C8F1220E931D16A1FA6B75AE8907C76FDB|flagellin]] export [Cell motility]
- fliD (BSU_35340): extracytoplasmic chaperone required for polymerization of [[protein|E0BB77C8F1220E931D16A1FA6B75AE8907C76FDB|flagellin]] [Cell motility]
- yvyC (BSU_35350): unknown [Cell motility]
- S1351 (new_3634793_3634897_c): 5'UTR of yvyC
- hag (BSU_35360): flagellin protein
- S1352 (new_3635902_3636010_c): 5'UTR of hag
- flgL (BSU_35400): flagellar hook-filament junction proteins [Cell motility]
- flgK (BSU_35410): flagellar hook-filament junction proteins [Cell motility]
- yvyG (BSU_35420): flagellar filament assembly protein [Cell motility]
- flgM (BSU_35430): anti-[[protein|7024E4162A6D827069F882FDEACA696EBC05DD40]] [Transcription]
- S1353 (new_3640552_3640631_c): intergenic region
- yvyF (BSU_35440): unknown [Function unknown]
- lytC (BSU_35620): N-acetylmuramoyl-L-alanine amidase [Cell wall/membrane/envelope biogenesis]
- lytB (BSU_35630): modifier protein of major autolysin [[protein|6A21293823151C6980BF52B31A4B249A8440F2E1]] [Cell cycle control and cell division]
- lytA (BSU_35640): secretion of major autolysin [[protein|6A21293823151C6980BF52B31A4B249A8440F2E1]]
- S1369 (new_3672498_3672737_c): 5'UTR of yvzI
- lytD (BSU_35780): peptidoglycan N-acetylglucosaminidase [Carbohydrate transport and metabolism]
- pgdS (BSU_35860): gamma-DL-glutamyl hydrolase [Cell wall/membrane/envelope biogenesis]
- flhP (BSU_36390): flagellar hook-basal body rod protein [Cell motility]
- flhO (BSU_36400): flagellar basal-body rod protein [Cell motility]
- S1404 (new_3747092_3747171_c): 5'UTR of flhO
- epr (BSU_38400): minor extracellular serine protease
- S1492 (new_3989098_3989183): 5'UTR of yxkC
- yxkC (BSU_38850): unknown
